body of pancreas
Mus musculus, Alliance of Genome Resources curated wild-type expression

Identifier: EMAPA:17504
Synonyms: pancreas body
Parent terms: part of pancreas
Child terms with annotated genes: dorsal pancreatic duct of pancreas body (2); pancreas body parenchyma (3)
Aspect: anatomical structure

Genes expressed here (2):
- Atp1b1 (ATPase, Na+/K+ transporting, beta 1 polypeptide): (TS23, RNA in situ) PMID:21267068
- Betalinc1: (TS26, RNA in situ) PMID:26944677

Further genes annotated to more specific terms (5):
Appl2, Klb, Dll1, Notch2, Sel1l
